Organism: Homo sapiens
Source: Enrichr library Reactome Pathways 2024
Set type: genes taking part in a curated pathway
Resource: https://reactome.org/download-data

Genes (9):
SLC26A6 SLC5A12 SLC26A3 SLC26A7 SLC26A1 SLC26A9 SLC26A4 SLC26A2 SLC26A11

Gene list: Multifunctional Anion Exchangers
